Organism: Rattus norvegicus
Source: miEAA, miRWalk GO mature

microRNAs (12):
- rno-let-7d-5p
- rno-miR-1-3p
- rno-miR-145-5p
- rno-miR-150-5p
- rno-miR-181a-5p
- rno-miR-199a-5p
- rno-miR-26a-5p
- rno-miR-290
- rno-miR-328a-3p
- rno-miR-342-3p
- rno-miR-34a-5p
- rno-miR-494-3p

microRNA set: GO0030425 dendrite
